# negative regulation of monocyte differentiation

Organism: Homo sapiens
Source: miEAA, miRPathDB GO Biological process mature

microRNAs (20):
- hsa-miR-6836-5p
- hsa-miR-3144-5p
- hsa-miR-30a-3p
- hsa-miR-494-3p
- hsa-miR-449a
- hsa-miR-6132
- hsa-miR-195-3p
- hsa-miR-378a-3p
- hsa-miR-34a-3p
- hsa-miR-34b-5p
- hsa-miR-129-2-3p
- hsa-miR-145-5p
- hsa-miR-29b-3p
- hsa-miR-21-5p
- hsa-miR-3191-3p
- hsa-miR-92a-1-5p
- hsa-miR-29a-3p
- hsa-miR-423-5p
- hsa-miR-34c-5p
- hsa-miR-185-5p
